# Bardet-Biedl syndrome 20

Organism: Caenorhabditis elegans
Source: Alliance of Genome Resources disease annotations
Evidence codes: IEA electronic annotation

A Bardet-Biedl syndrome that is characterized by rod-cone dystrophy, postaxial polydactyly, truncal obesity, renal anomalies, and learning disability, as well as hypogonadism in males and genital abnormalities in females and that has material basis in homozygous mutation in the IFT172 gene on chromosome 2p23.

Associated genes (1):
- osm-1 (Intraflagellar transport protein osm-1): implicated via orthology, IEA based on IFT172 (Hsa)

Identifier: DOID:0081009
Synonyms: BBS20
Parent terms: is a Bardet-Biedl syndrome
